Set: Bone Diseases, Developmental
Species: Homo sapiens
Database: Enrichr library DisGeNET
Set type: genes associated with a disease
Resource: https://www.disgenet.org

Genes (54):
- ABCC1 (ATP binding cassette subfamily C member 1 (ABCC1 blood group))
- ABL1 (ABL proto-oncogene 1, non-receptor tyrosine kinase)
- ACP5 (acid phosphatase 5, tartrate resistant)
- AFF4 (ALF transcription elongation factor 4)
- AMER1 (APC membrane recruitment protein 1)
- ANK1 (ankyrin 1)
- BMPR1B (bone morphogenetic protein receptor type 1B)
- CBFB (core-binding factor subunit beta)
- CHRNG (cholinergic receptor nicotinic gamma subunit)
- CHUK (component of inhibitor of nuclear factor kappa B kinase complex)
- CTSK (cathepsin K)
- DLX5 (distal-less homeobox 5)
- DMP1 (dentin matrix acidic phosphoprotein 1)
- FAM20C (FAM20C golgi associated secretory pathway kinase)
- FGF23 (fibroblast growth factor 23)
- FGFR3 (fibroblast growth factor receptor 3)
- GLB1 (galactosidase beta 1)
- HOXD11 (homeobox D11)
- HRAS (HRas proto-oncogene, GTPase)
- HTR1B (5-hydroxytryptamine receptor 1B)
- IFT122 (intraflagellar transport 122)
- IFT80 (intraflagellar transport 80)
- IGF2 (insulin like growth factor 2)
- IL6 (interleukin 6)
- ITGB1BP1 (integrin subunit beta 1 binding protein 1)
- KIF3A (kinesin family member 3A)
- LEMD3 (LEM domain containing 3)
- LRP5 (LDL receptor related protein 5)
- MARCKSL1 (MARCKS like 1)
- MIR17HG (miR-17-92a-1 cluster host gene)
- NANS (N-acetylneuraminate synthase)
- NF1 (neurofibromin 1)
- NIPBL (NIPBL cohesin loading factor)
- NPPC (natriuretic peptide C)
- PCSK5 (proprotein convertase subtilisin/kexin type 5)
- PNPLA6 (patatin like domain 6, lysophospholipase)
- PPIB (peptidylprolyl isomerase B)
- RPS6KA3 (ribosomal protein S6 kinase A3)
- SH3PXD2B (SH3 and PX domains 2B)
- SLC26A2 (solute carrier family 26 member 2)
- SLC34A1 (solute carrier family 34 member 1)
- SOST (sclerostin)
- TCTN3 (tectonic family member 3)
- TGFB1 (transforming growth factor beta 1)
- TGFB2 (transforming growth factor beta 2)
- TMCO1 (transmembrane and coiled-coil domains 1)
- TMEM165 (transmembrane protein 165)
- TNFRSF11A (TNF receptor superfamily member 11a)
- TP53 (tumor protein p53)
- TPH1 (tryptophan hydroxylase 1)
- TRPS1 (transcriptional repressor GATA binding 1)
- TRPV4 (transient receptor potential cation channel subfamily V member 4)
- WLS (Wnt ligand secretion mediator)
- ZIC3 (Zic family zinc finger 3)
